# Decreased Bone Mass MP:0004016

Organism: Mus musculus
Source: Enrichr library MGI Mammalian Phenotype Level 4 2024
Set type: genes associated with a phenotype
Resource: http://www.informatics.jax.org/

Genes (39):
- Adipoq (adiponectin, C1Q and collagen domain containing)
- Ankrd11 (ankyrin repeat domain 11)
- Atp6v1h (ATPase, H+ transporting, lysosomal V1 subunit H)
- Btd (biotinidase)
- Cartpt (CART prepropeptide)
- Cldn18 (claudin 18)
- Col10a1 (collagen, type X, alpha 1)
- Col1a1 (collagen, type I, alpha 1)
- Crtap (cartilage associated protein)
- Cthrc1 (collagen triple helix repeat containing 1)
- Cyp19a1 (cytochrome P450, family 19, subfamily a, polypeptide 1)
- Enpp1 (ectonucleotide pyrophosphatase/phosphodiesterase 1)
- Esr1 (estrogen receptor 1 (alpha))
- Fbn2 (fibrillin 2)
- Fhl2 (four and a half LIM domains 2)
- Ghrhr (growth hormone releasing hormone receptor)
- Gnptab (N-acetylglucosamine-1-phosphate transferase, alpha and beta subunits)
- Iapp (islet amyloid polypeptide)
- Il11 (interleukin 11)
- Lep (leptin)
- Lrp5 (low density lipoprotein receptor-related protein 5)
- Mgp (matrix Gla protein)
- Nedd4 (neural precursor cell expressed, developmentally down-regulated 4)
- Nlrp3 (NLR family, pyrin domain containing 3)
- Ggt1 (gamma-glutamyltransferase 1)
- Pitx3 (paired-like homeodomain transcription factor 3)
- Prlr (prolactin receptor)
- Ptpn6 (protein tyrosine phosphatase, non-receptor type 6)
- Pyy (peptide YY)
- Rassf2 (Ras association (RalGDS/AF-6) domain family member 2)
- Rps6ka3 (ribosomal protein S6 kinase A3)
- Runx2 (runt related transcription factor 2)
- Runx3 (runt related transcription factor 3)
- Cd36 (CD36 molecule)
- Serp1 (stress-associated endoplasmic reticulum protein 1)
- Tmem178 (transmembrane protein 178)
- Tob2 (transducer of ERBB2, 2)
- Vcp (valosin containing protein)
- Zscan10 (zinc finger and SCAN domain containing 10)
